Set: Malaria
Species: Homo sapiens
Database: Enrichr library PhenGenI Association 2021
Set type: genes mapped to variants associated with a trait
Resource: https://www.ncbi.nlm.nih.gov/gap/phegeni

Genes (21):
ABO, ATP2B4, CDH13, DDC, DPPA3P2, FREM3, GYPE, HBB, HNRNPA1P60, INPP4B, MARVELD3, MYH3, OR51F1, OR51V1, OR52D1, RPS17P15, SCO1, SFTA3, TAT, UBQLN3, ZNF804A
